Set: Primary somatosensory area, barrel field, layer 4
Species: Mus musculus
Database: Enrichr library Allen Brain Atlas
Set type: genes expressed above or below the brain average in a brain structure
Resource: http://www.brain-map.org/

Up-regulated or higher (301):
Tmpo, Fmo5, Dennd5b, Jsrp1, Cry2, Ssh1, Insig2, Pdgfa, Usp49, Efhd2, Cntn3, Slc30a4, Ager, Zc3h14, Igsf5, Cenph, Rars2, C7ORF25, Cdc26, Ferry3, Dhrs9, Afap1l1, Slc5a1, Casp4, Dcaf5,
Galnt5, Slc10a7, Hddc3, Lpcat3, Or11h6, Mical1, Stub1, Stac2, Ndfip2, Tbcd, Ints7, Prpf39, Smtnl1, Otud7b, Tmem86a, Drp2, Dut, Gpr20, Lsm6, Cchcr1, Efna5, Brd7, Myo18a, Zfp598, Hspb7,
Urb1, Akap6, Septin1, Upk1b, Tbck, Zbed3, Arl11, Fam8a1, Lingo2, P4ha3, Hrh2, Tmod4, Rxrg, Tcof1, Cldn17, Klf5, Dact2, Cep55, Ocrl, Anxa11, Slc4a11, Zbtb34, Slamf6, Tspan17, P2rx1,
Tslp, Pkdrej, Timm44, Zp1, Ptn, Ppp1r3f, Mical3, Utp4, Coch, Gimap8, Rbks, Bbip1, Ascc1, Rom1, Arnt, Ppp6c, Jdp2, Ssr4, Dnase2b, Hipk3, Spats2l, Ceacam19, Adam18, Slc9a4, Rhobtb2,
Ly6e, Cyb561d1, Safb, Katnal1, Myh13, Eed, Lrwd1, Dpp8, Foxn4, Gpa33, Zfp281, Pkmyt1, Cant1, Qtman, Zbtb24, Txndc15, Ypel3, KIAA0101, Prr3, Foxo3, A2ml1, Pak5, Mfap5, Mindy1, C9ORF64,
Slc13a1, Leng9, Vasn, Gmpr2, Rhbdf1, Mxd4, Taf1a, Ubl5, Or52h1, Ros1, Tent2, LTO1, Grpr, OR1I1, Igfbp7, Hao2, Ecd, Slc12a5, C17ORF59, MORC2, Hs6st3, Nudt14, Acvr1c, Rgs4, Mrm3,
KIAA1715, Gpr160, Rtl1, Alg6, Alkbh8, Wdr33, Gsc2, Myo10, Nos3, Fancg, Timm8b, Atxn1, Grk4, Itga2b, Dpep3, Chac1, Tbrg1, Hecw2, Dcbld2, Specc1l, Hlf, Dusp9, Ccdc86, Lasp1, Slc9a5,
Sntg1, Ccng1, Zfp697, Dym, Tnrc18, B2m, Gpr21, Kcnh5, Sfmbt1, Sart3, Cdh12, ADSS, Rundc3b, Macrod2, Dusp26, Ucp1, Wwc2, Polr3h, Tspan11, Efna1, C19ORF60, Mindy4, Zfr2, Nqo1, Kcnrg,
Usp44, Zic4, Helz, Cpa5, Hes6, Ppwd1, Klhl20, Rerg, Abl1, Polr1h, Sinhcaf, Cav2, Unc13a, Acsm3, Samd4b, Eya4, Ankra2, Ptpn11, LOC100129361, Ahrr, Rhbdl2, Snrnp35, CXORF56, Irx6, Sfrp4,
Uts2r, Gipc1, Ccr10, Fadd, Insm2, Adamts9, Tmem14a, Thbs4, Brsk1, Gca, Drc4, Nyx, Mustn1, Bmp1, Tmem240, Tnnt3, ZNF280B, Synpo2l, Spag5, Myo9b, Akirin1, Zmat5, Zfp830, Bmal2, Gpr158,
Cables1, Gal3st1, Cnpy4, Akap7, Chrnd, Cux2, Tmem132d, Usp10, Vps8, Acap1, Trpc4ap, Yju2, Slc10a2, Syt12, Gcc1, Rorb, Pik3r5, Polr3a, Zc3h6, Pir, Nectin3, Sytl2, E2f2, Dlgap3, Fbxo46,
Serpini2, Glis1, Casp7, Plod2, Ppm1l, Lrp1, Atf7, Rsph6a, Tmem215, Gtsf1, Dnttip2, Cd72, Agmat, Dnajc21, Rnf214, Abcd2, Zmynd15, Per1, Vps72, Creb3l4, Susd3, Galntl5, Prex1, Ift172, Chmp6,
Spire1

Down-regulated or lower (300):
A1bg, Aamp, Aarsd1, Abhd4, Acoxl, Adam11, Adcy5, Adcy7, Adgre5, Ahcyl2, Akna, Aldh1l1, Amigo2, Anapc4, Ankmy2, Apeh, Aqp4, Arhgap36, Arrdc1, Atf3, Axin1, Axl, B3gnt8, Baiap3, Bcs1l,
Btd, C15ORF26, C19ORF53, C1ql2, C20ORF141, C2ORF70, C2ORF82, Cacna1c, Cacybp, Carhsp1, Cbx3, Cbx5, Ccdc106, Ccdc127, Ccdc77, Ccdc85a, Ccl24, Cd200, Cd247, Cd320, Cd8b1, Cdc42bpg, Cdh24, Cdk1, Cdk18,
Cdkl4, Cdkn2c, Cela1, Chd7, Chst2, Clcn7, Cmklr2, Cmpk2, Cmtm5, Cmtm8, Coq7, Cst11, Ctnnal1, Ctrl, Ctss, Dcaf10, Dcn, Dph2, Dpysl3, Dpysl5, Efemp2, Eif4a3, Elmo1, Elof1, Eml6,
Endod1, Enox2, Entpd2, Ephb1, Erlin2, Evi2a, Exosc3, Fads1, FAM127A, Fastkd3, Fbxl4, Fcgr2b, Fgfr1, Fhl1, Fibp, Fkbp9, Fstl1, Fzd8, Galnt17, Gch1, Gdf5, Gemin4, Get1, Gfra1, Gfus,
Glra2, Gnai3, Golgb1, Gpc4, Gpr139, Grk2, Gsto1, Haus4, Hcrtr1, Higd1a, Hmga1, Hopx, Hs6st2, Hsd3b7, Htr2b, Htr2c, Igfbp3, Il17rc, Impg2, Inpp4b, Iqcf5, Irf7, Itih3, Jarid2, Junb,
Jup, Kcne3, Kcnh8, Kcnj16, Kcnq1, Kctd9, Kif5b, Krt28, Ldlr, Letmd1, Lhfpl3, Lhx5, Lonp2, Lrig1, Lrp1b, Ly6g6c, Macrod1, Mageb1, Masp2, Mc4r, Mettl21a, Mfsd6l, Mia2, Mogat2, Mrpl32,
Ms4a3, Msi1, Mag, Mtss1, Mycbpap, Mylk, N4bp2, NAT6, Nbr1, Ncam1, Ncapg2, Nfyc, Nit2, Nkiras2, Nmral1, Nrg4, Nt5c3, Nts, Odad4, Odf2l, Or1m1, Or6s1, Orai1, Ostc, Pabpc4,
Padi2, Pakap, Palb2, Pbx3, Pcbd1, Pcdhb16, Pcsk6, Pgm1, Pigt, Pkia, Plekha1, Plekhb2, Plin3, Plod1, Pofut2, Polr2b, Polr2m, Polr3e, Ppp2r2b, Ppp4c, Prdm9, Prkn, Prmt2, Prr5l, Prrx2,
Pgf, Pttg1ip, Pwwp3a, Rab13, Rab34, Rarres2, Rassf1, Rbm27, Rbm47, Rbp3, Relb, Reps1, Rftn1, Rnf216, Rpl12, Rps17, Rps24, Rsbn1l, Rwdd2a, S100a16, S1pr2, Sbno2, Sc5d, Scand1, Sema7a,
Sla, SERPINB1, Serpinf1, Wbp4, Sfr1, Sgpp1, Slamf7, Slc25a22, Slc26a5, Slc34a1, Slc36a4, Slc38a1, Slc4a9, Slc5a3, Slc9a8, Slco3a1, Smpd2, Sms, Snx22, Sox11, Sparc, Stat3, Stx16, Stx2, Styxl1,
Surf4, Syap1, Taf9b, Tars1, Tasp1, Tbxas1, Tcf7l1, Tchp, Tcl1, Tgfbr3, Thsd7b, Timp1, Tjp3, Tktl1, Tle2, Tmem106c, Tmem14c, Tmem163, Tmem176a, Tmem184b, Tmem63a, Tmem8b, Tmprss6, Tmub1, Tnfsf14,
Tpd52l1, Tpo, Tppp3, Trim9, Trnt1, Troap, Tsr2, Ttk, Tyr, Ube2j1, Uck1, Ufc1, Ufsp1, Uso1, Vamp2, Vangl2, Vat1l, Wnt2b, Zan, Zbtb49, Zcchc12, Zcrb1, Zdhhc22, Zfpm2, Zfr
